Gene set: CLPS
Species: Homo sapiens
Database: Harmonizome dataset Pathway Commons Protein-Protein Interactions
Description: colipase, pancreatic. The protein encoded by this gene is a cofactor needed by pancreatic lipase for efficient dietary lipid hydrolysis. It binds to the C-terminal, non-catalytic domain of lipase, thereby stabilizing an active conformation and considerably increasing the overall hydrophobic binding site. The gene product allows lipase to anchor noncovalently to the surface of lipid micelles, counteracting the destabilizing influence of intestinal bile salts. This cofactor is only expressed in pancreatic acinar cells, suggesting regulation of expression by tissue-specific elements. Three transcript variants encoding different isoforms have been found for this gene. [provided by RefSeq, Nov 2011] (NCBI Entrez Gene Database, 1208)
Link: http://www.ncbi.nlm.nih.gov/gene/1208
Set type: interacting protein
Association: protein-protein associations from low-throughput or high-throughput protein-protein interaction data
Measurement: association by data aggregation

Genes (4):
- LIPF (lipase F, gastric type)
- PNLIP (pancreatic lipase)
- PNLIPRP2 (pancreatic lipase related protein 2 (gene/pseudogene))
- RBP2 (retinol binding protein 2)
